Compound: IDARUBICIN
Species: Homo sapiens
Database: DGIdb

Targets (48):
- BRD10 (bromodomain containing 10): PharmGKB
- DRD1 (dopamine receptor D1): DTC
- PPARD (peroxisome proliferator activated receptor delta): DTC
- NQO1 (NAD(P)H quinone dehydrogenase 1): PharmGKB
- CSF2 (colony stimulating factor 2): NCI
- ETV6 (ETS variant transcription factor 6): NCI
- CYBA (cytochrome b-245 alpha chain): PharmGKB
- RECQL (RecQ like helicase): DTC
- MPHOSPH8 (M-phase phosphoprotein 8): DTC
- RAPGEF4 (Rap guanine nucleotide exchange factor 4): DTC
- HTT (huntingtin): DTC
- ADH1A (alcohol dehydrogenase 1A (class I), alpha polypeptide): PharmGKB
- POLI (DNA polymerase iota): DTC
- THRB (thyroid hormone receptor beta): DTC
- NQO2 (N-ribosyldihydronicotinamide:quinone dehydrogenase 2): PharmGKB
- IDH1 (isocitrate dehydrogenase (NADP(+)) 1): DTC
- SLC22A12 (solute carrier family 22 member 12): PharmGKB
- NCF4 (neutrophil cytosolic factor 4): PharmGKB
- DNMT3A (DNA methyltransferase 3 alpha): CIViC
- ATXN2 (ataxin 2): DTC
- SULT2B1 (sulfotransferase family 2B member 1): PharmGKB
- POLH (DNA polymerase eta): DTC
- TOP2A (DNA topoisomerase II alpha): inhibitor; ChEMBL, TEND, TTD, TdgClinicalTrial
- EHMT2 (euchromatic histone lysine methyltransferase 2): DTC
- APEX1 (apurinic/apyrimidinic endodeoxyribonuclease 1): DTC
- CBX1 (chromobox 1): DTC
- ERG (ETS transcription factor ERG): DTC
- POLK (DNA polymerase kappa): DTC
- KCNH2 (potassium voltage-gated channel subfamily H member 2): DTC
- ATAD5 (ATPase family AAA domain containing 5): DTC
- AR (androgen receptor): DTC
- NT5C3A (5'-nucleotidase, cytosolic IIIA): PharmGKB
- FEN1 (flap structure-specific endonuclease 1): DTC
- SLCO1B1 (solute carrier organic anion transporter family member 1B1): PharmGKB
- RAC2 (Rac family small GTPase 2): PharmGKB
- PLK1 (polo like kinase 1): DTC
- POLB (DNA polymerase beta): DTC
- DCK (deoxycytidine kinase): PharmGKB
- MTOR (mechanistic target of rapamycin kinase): DTC
- CYP2E1 (cytochrome P450 family 2 subfamily E member 1): PharmGKB
- WRN (WRN RecQ like helicase): DTC
- USP1 (ubiquitin specific peptidase 1): DTC
- FLT3 (fms related receptor tyrosine kinase 3): inhibitor; JAX-CKB, MyCancerGenomeClinicalTrial
- BLM (BLM RecQ like helicase): DTC
- CBR3 (carbonyl reductase 3): PharmGKB
- MAPT (microtubule associated protein tau): DTC
- RAPGEF3 (Rap guanine nucleotide exchange factor 3): DTC
- ABCB1 (ATP binding cassette subfamily B member 1): PharmGKB
